Organism: Xenopus laevis
Source: Gene Ontology annotations
Aspect: molecular function
Evidence codes: IEA electronic annotation

Genes annotated directly (3):
- fmo5.L (flavin containing dimethylaniline monoxygenase 5 gene 1 L homeolog): enables, IEA
- fmo5.2.L (flavin containing dimethylaniline monoxygenase 5 gene 2 L homeolog): enables, IEA
- fmo5.2.S (flavin containing dimethylaniline monoxygenase 5 gene 2 S homeolog): enables, IEA

GO term: NAD(P)H oxidase H2O2-forming activity
Catalysis of the reaction: NAD(P)H + H+ + O2 = NAD(P)+ + H2O2.
Identifier: GO:0016174
Parent terms: is a oxidoreductase activity, acting on NAD(P)H, oxygen as acceptor
